Organism: Homo sapiens
Source: Harmonizome dataset TargetScan Predicted Conserved microRNA Targets
Set type: microRNA
Association: target gene-microRNA associations predicted using conserved miRNA seed sequences
Measurement: association by computational motif search

Genes (401):
SLC8A1, FGF9, CIMIP2B, CARTPT, FAM135B, STARD7, RHOBTB2, CHMP4C, TENM2, CD9, FNDC3A, KIAA1586, BDNF, TBK1, TET1, SLC15A5, FST, IQCE, GRIA2, PPIL4, MGAT4A, ENPP6, TMEM178B, MYRF, MICAL2,
ITGA2, B4GALT5, ARHGEF11, ZNF280C, PHIP, FLT3, UCK2, NDUFB4, INHBB, TTC9, JMJD1C, MAGI1, KPNA4, NDC1, C1orf21, TCF7L2, RAI1, ODF1, BICDL1, AHCYL2, KITLG, INTS8, LSAMP, RABGGTB, YPEL4,
SNTB2, GFI1, PACRG, PI15, SIX4, MED23, RNF144A, KCTD21, VAMP2, AFF3, SLC6A1, LRRC42, FRMD4B, SPIRE2, EPC2, DENND4A, GRIP2, CRAMP1, ZNF512B, RIC3, WWC3, COPS8, FZD5, KIF20B, LARP1,
TFEC, NR4A2, ETS1, SIKE1, NTM, TET3, LRRTM2, CASZ1, CPEB2, SEPTIN10, C5orf47, LRRC7, GCLM, UBE2B, CDC42BPA, TJP1, CACNA1B, SLC71A1, SMAD9, ZCCHC8, HMGXB4, SLC25A12, MTMR4, HINT1, DCUN1D3,
PABIR1, KSR2, TBL1XR1, TIMMDC1, PCGF2, DPY19L4, TMEM108, CSNK1G3, NLGN1, MAML3, CDC42EP5, CLINT1, DUSP16, SPATS2L, MARK1, MEF2A, NCAM2, MYNN, AJAP1, LGSN, RASSF8, DMRTA2, RIMBP2, EIF4G3, ARHGEF38,
TOR1AIP1, FGFR3, ZNF606, CSAD, SOX9, KDM6A, CELF2, STAT5B, AP3M1, GABRB3, ATP1B4, GFRA2, PPIL1, TSHZ3, MYCN, NCS1, USP25, AFTPH, KCNC4, NEUROD1, NEDD4L, SRGAP3, SLC2A13, SEC63, HEATR5A,
ZNF644, SLITRK4, NXPH1, VAT1L, SLC25A26, PDE6D, SP1, KCNJ12, L1CAM, ARCN1, TRAPPC8, POU3F2, ATRN, CDKN1B, DENND5B, SUZ12, ZBTB4, ANKRD12, ABI1, CASK, AXIN2, TFAP2B, FOXJ3, GABPA, TPM4,
HIPK1, CSPP1, GLCCI1, RPL7A, GPR173, ANK2, MEX3B, PCSK2, NFIX, HOPX, FMN1, ELAVL4, SFXN3, PRKD1, ZFTA, HNRNPU, KCNQ5, NAMPT, FRMD6, CYRIA, TACC1, PTPN9, ARNT, BTBD3, BRD10,
MPRIP, GPR26, MAST1, MIER3, NRIP1, CNGB3, BCL11A, ADAMTS7, ETV5, IKZF2, PARP8, ISCU, RIOX2, CDH2, PRRG1, ZIC3, RABL3, CALM1, SNX16, RHOB, TNKS, CUL5, NRBF2, ADARB2, ZDHHC21,
ZDHHC17, EMCN, CAPS, TMEM184B, PTPRD, TSNAX, SLCO4C1, GPM6A, AGFG2, FLVCR1, PRKAA1, LRIG1, RBM12B, SAMD4B, FAM167A, MMAB, PHAF1, APP, KCNMA1, ST6GAL2, MICOS10, BCR, UBE2D2, EYA4, LINC02915,
ZNF362, PSMA5, SUMO2, MYCBP2, CLCN5, IKZF4, RNF138, PPP3R1, FAM120C, LHFPL2, STAG3L4, NPTXR, PIAS3, PEDS1, SIRAL1, PTPRB, RBMS1, PTER, IGF1R, LIMCH1, FBXL16, CAMSAP2, KDM5A, RIC8B, FAM43A,
NCAPH, PTEN, SLC20A2, SPPL3, ZNF365, GABBR2, IL6ST, GSK3B, LDLRAD4, CADM2, BTG1, TRIR, AZI2, SHC3, CAV1, UQCC1, DIRAS2, TCEANC2, CHD7, ASCL1, RAP1GDS1, DUSP8, SNX27, WNT5A, FGF14,
SEC62, TENT4B, NR3C1, CAPN6, CMIP, MBNL2, ANKRD17, MR1, ZNF217, NIPA1, STX11, CSRNP3, TMEM170B, MYT1L, RORA, IPO7, PRR12, NFAT5, FRMD4A, CTIF, ULK2, CECR2, FRMPD4, RIOK2, ARHGAP5,
RAB5B, MAP7D3, CLASP2, POU2F1, ETV1, DRP2, TBC1D14, MTF1, FBXW11, CALML4, VCAN, CCNG2, ACVR2B, BNC2, GNA13, DIP2B, PDSS2, PLEKHA6, SSH2, INO80D, KCNG3, ENAH, ZCCHC24, KCNJ2, KCNN3,
RYBP, SOX11, RC3H1, NFIB, SCN3A, SLC24A2, CREB1, ELMO1, SETBP1, LSM8, MXD1, FMNL3, HDAC4, CCDC85C, SLC12A5, TLL2, RBBP4, ASH1L, SPTBN1, GABRB2, TAOK1, ALDH1L2, ZFX, SMARCA5, PCDH17,
AEBP2, SESTD1, NUFIP2, RAB6B, PRTG, C2orf69, DDX3X, NFIA, LPP, LPCAT2, ATRNL1, RUNX1T1, CCDC6, ADAMTS5, LRP6, HIC2, MAPT, CCNT2, ZHX3, PDE4D, RMND5A, DGKE, LRRC58, SEMA5A, ELK4,
PARVA

Set: hsa-miR-3924
Link: http://www.targetscan.org/cgi-bin/targetscan/vert_70/targetscan.cgi?mirg=hsa-miR-3924
